Hypusinylation
Rattus norvegicus, Reactome, Enrichment Map gene sets

Identifier: 10185137
Note: members projected from human orthologs

Genes (4):
Dhps, Dohh, Eif5a, Eif5a2
